Cell type: Stem/progenitor cell, Undefined
Species: Homo sapiens
Database: CellMarker 2.0
Papers: Impaired local intrinsic immunity to SARS-CoV-2 infection in severe COVID-19. Cell 2021 (PMID 34352228)
Tissue: Undefined
Condition: normal

Marker genes (3):
- KRT15 (keratin 15): experiment (PMID 34352228)
- KRT5 (keratin 5): experiment (PMID 34352228)
- TP63 (tumor protein p63): experiment (PMID 34352228)
